Gene list: TG(22:4(7Z,10Z,13Z,16Z)/24:1(15Z)/20:4(8Z,11Z,14Z,17Z))
Species: Homo sapiens
Database: Harmonizome dataset HMDB Metabolites of Enzymes
Link: http://www.hmdb.ca/metabolites/HMDB54770
Set type: metabolite
Association: protein-metabolite associations by manual literature curation
Measurement: association by literature curation

Genes (34):
- MOGAT1 (monoacylglycerol O-acyltransferase 1)
- SLC27A1 (solute carrier family 27 member 1)
- APOC3 (apolipoprotein C3)
- APOA4 (apolipoprotein A4)
- MOGAT3 (monoacylglycerol O-acyltransferase 3)
- CETP (cholesteryl ester transfer protein)
- APOE (apolipoprotein E)
- DGAT1 (diacylglycerol O-acyltransferase 1)
- LIPE (lipase E, hormone sensitive type)
- LIPA (lipase A, lysosomal acid type)
- MOGAT2 (monoacylglycerol O-acyltransferase 2)
- LIPG (lipase G, endothelial type)
- APOB (apolipoprotein B)
- PNLIPRP2 (pancreatic lipase related protein 2 (gene/pseudogene))
- APOA5 (apolipoprotein A5)
- PNPLA4 (patatin like domain 4, phospholipase and triacylglycerol lipase)
- LIPC (lipase C, hepatic type)
- MGLL (monoglyceride lipase)
- P4HB (prolyl 4-hydroxylase subunit beta)
- LIPF (lipase F, gastric type)
- MTTP (microsomal triglyceride transfer protein)
- PNLIPRP1 (pancreatic lipase related protein 1)
- PLB1 (phospholipase B1)
- CES1 (carboxylesterase 1)
- CPT1A (carnitine palmitoyltransferase 1A)
- DGAT2 (diacylglycerol O-acyltransferase 2)
- PNPLA3 (patatin like domain 3, 1-acylglycerol-3-phosphate O-acyltransferase)
- CD36 (CD36 molecule (CD36 blood group))
- CPT1B (carnitine palmitoyltransferase 1B)
- CPT2 (carnitine palmitoyltransferase 2)
- LPL (lipoprotein lipase)
- PNLIP (pancreatic lipase)
- APOA1 (apolipoprotein A1)
- CEL (carboxyl ester lipase)
